# PNPLA4

Organism: Homo sapiens
Source: miEAA, NPInter mature

microRNAs (10):
- hsa-miR-188-3p
- hsa-miR-30b-3p
- hsa-miR-650
- hsa-miR-216a-3p
- hsa-miR-532-3p
- hsa-miR-297
- hsa-miR-556-3p
- hsa-miR-149-3p
- hsa-miR-573
- hsa-miR-940
